Structure: vestibulocochlear nerve cochlear component
Species: Mus musculus
Database: Alliance of Genome Resources curated wild-type expression
Identifier: EMAPA:17802
Parent terms: part of vestibulocochlear nerve
Aspect: anatomical structure

Genes expressed here (15):
- Mycn (Mycn proto-oncogene, bHLH transcription factor): (TS23, RNA in situ) PMID:8150745
- Plxna1 (plexin A1): (TS24, immunohistochemistry) PMID:11241833
- Meis2 (Meis homeobox 2): (TS23, immunohistochemistry) PMID:34124068; (TS22, RNA in situ) PMID:34124068
- Aldh1a3 (aldehyde dehydrogenase family 1, subfamily A3): (TS26, RNA in situ) PMID:15161092
- Aqp2 (aquaporin 2): (TS26, immunohistochemistry) PMID:11081612
- Btd (biotinidase): (TS28, immunohistochemistry) PMID:16107307; (TS22, immunohistochemistry) PMID:16107307
- Sox10 (SRY (sex determining region Y)-box 10): (TS28, knock-in reporter) PMID:23684581; (TS27, knock-in reporter) PMID:23684581
- Tubb3 (tubulin, beta 3 class III): (TS28, immunohistochemistry) PMID:21878515; (TS25, immunohistochemistry) PMID:12441305; 1 more
- Chd7 (chromodomain helicase DNA binding protein 7): (TS22, RNA in situ) PMID:16207732
- Rara (retinoic acid receptor, alpha): (TS28, RNA in situ) PMID:12464434
- Panx2 (pannexin 2): (TS28, immunohistochemistry) PMID:18695503
- Nefm (neurofilament, medium polypeptide): (TS21, immunohistochemistry) PMID:8951055; (TS26, immunohistochemistry) PMID:23192966
- Calb2 (calbindin 2): (TS27, immunohistochemistry) PMID:19373512
- Nefh (neurofilament, heavy polypeptide): (TS27, immunohistochemistry) PMID:30610177
- Grap (GRB2-related adaptor protein): (TS27, immunohistochemistry) PMID:30610177
